# microfilament motor activity

Organism: Homo sapiens
Source: Gene Ontology annotations
Aspect: molecular function
Evidence codes: IBA biological aspect of ancestor; IDA direct assay; IEA electronic annotation; IMP mutant phenotype; ISS sequence or structural similarity; NAS non-traceable author statement; TAS traceable author statement

A motor activity that generates movement along a microfilament, driven by ATP hydrolysis.

Genes annotated directly (23):
- MYH4 (myosin heavy chain 4): enables, NAS PMID:10388558; IBA
- MYH3 (myosin heavy chain 3): enables, IMP (occurs in embryo; part of embryo development) PMID:16642020; NAS PMID:1691980; IBA
- MYO9A (myosin IXA): enables, IEA; IBA
- MYH7 (myosin heavy chain 7): enables, IDA PMID:15621050; IMP PMID:16088376; NAS PMID:3021460; IBA
- MYO1D (myosin ID): enables, ISS; IBA
- TNNT2 (troponin T2, cardiac type): contributes to, IDA PMID:12093807; IDA PMID:2530435
- MYH10 (myosin heavy chain 10): contributes to, IMP PMID:24072716 | enables, IDA PMID:15845534; IBA
- MYO3A (myosin IIIA): enables, IDA PMID:1262820; IDA PMID:12672820; IMP PMID:17021180; IBA; 1 more
- MYO5B (myosin VB): enables, TAS; IBA
- MYH6 (myosin heavy chain 6): enables, IDA PMID:15621050; IMP PMID:16088376; ISS; IBA; 1 more
- MYO9B (myosin IXB): enables, IDA PMID:11901422; IDA PMID:16338935; IDA PMID:16616011; IDA PMID:9490638; 2 more
- MYO5A (myosin VA): enables, NAS PMID:10448864; IBA
- MYH14 (myosin heavy chain 14): contributes to, IDA PMID:24072716 | enables, IEA
- MYH8 (myosin heavy chain 8): enables, IMP (occurs in perinatal stage; occurs in cell of skeletal muscle) PMID:17041932; IBA
- MYH13 (myosin heavy chain 13): enables, TAS PMID:10388558; IBA
- MYL6 (myosin light chain 6): enables, ISS; IBA
- MYO7A (myosin VIIA): enables, IDA PMID:21687988; IBA; IEA
- MYH9 (myosin heavy chain 9): contributes to, IDA PMID:24072716 | enables, IDA PMID:12237319; IDA PMID:15845534; IBA
- MYO3B (myosin IIIB): enables, IBA; IEA
- MYO1B (myosin IB): enables, IMP PMID:21666684; ISS; IBA; IEA
- MYH2 (myosin heavy chain 2): enables, TAS PMID:10388558; IBA
- ACTC1 (actin alpha cardiac muscle 1): enables, IDA PMID:16611632; IDA PMID:17765196
- MYO10 (myosin X): enables, ISS

Genes annotated directly: enables, IBA (17):
MYH1 MYO1F MYO6 MYH11 MYO5C MYO1G MYO1C MYO15A MYO1A MYO1E MYO1H MYO7B MYL6B MYO19 MYH15 MYL1 MYH7B

Complexes and other annotated entities (1):
- Myosin class II complex, MYL1-MYL2-MYH1 variant: enables, NAS PMID:10722873

Identifier: GO:0000146
Synonyms: actin filament motor activity; actin-activated ATPase activity; actin-dependent ATPase activity; actin-filament motor activity
Parent terms: is a cytoskeletal motor activity; is a polypeptide conformation or assembly isomerase activity; is a ATP-dependent activity
Child terms with annotated genes: minus-end directed microfilament motor activity (1); plus-end directed microfilament motor activity (3)
